Set: Hair color
Species: Homo sapiens
Database: Harmonizome dataset GWAS Catalog SNP-Phenotype Associations
Description: Color of hair or fur. (Experimental Factor Ontology, EFO_0003924)
Link: https://www.ebi.ac.uk/gwas/search?query=Hair color
Set type: phenotype
Association: gene-phenotype associations by manual GWAS curation
Measurement: genetic association by data aggregation from genome-wide association and other genetic association studies

Genes (8):
HERC2, FANCA, IRF4, SLC45A2, CDK5RAP1, MC1R, TPCN2, KIRREL3
